microRNA set: interleukin-21 receptor activity (GO:0001532)
Species: Homo sapiens
Database: miEAA, GO Annotations indirect mature

microRNAs (36):
hsa-miR-483-5p hsa-miR-148b-3p hsa-miR-502-3p hsa-miR-1343-5p hsa-miR-7106-5p hsa-miR-4748 hsa-miR-30a-5p hsa-miR-6857-5p hsa-miR-6782-3p hsa-miR-7-5p hsa-miR-6781-5p hsa-miR-30d-5p hsa-miR-128-1-5p hsa-miR-450a-2-3p hsa-miR-5580-3p hsa-miR-30e-5p hsa-miR-3175 hsa-miR-448 hsa-miR-6825-5p hsa-miR-766-5p hsa-miR-8485 hsa-miR-4260 hsa-miR-335-5p hsa-miR-4789-3p hsa-miR-6810-5p
hsa-miR-3150a-3p hsa-miR-30c-5p hsa-miR-2110 hsa-miR-4643 hsa-miR-128-2-5p hsa-miR-6763-5p hsa-miR-8064 hsa-miR-5572 hsa-miR-501-3p hsa-miR-30b-5p hsa-miR-939-5p
